Organism: Homo sapiens
Source: Enrichr library Rare Diseases AutoRIF ARCHS4 Predictions
Set type: genes associated with a disease
Resource: https://amp.pharm.mssm.edu/geneshot/

Genes (200):
ABAT, ABR, AC025335.1, ACVR2B, ADGRB2, AK5, ANKS1B, APC, APLP1, APPL2, AQP4, ARHGAP21, ARNT2, ASPA, ASPNAT, ATP1A2, ATP1B2, ATP2B2, ATP2B3, ATP6V0A1, B3GAT1, BCAN, BRSK1, BSN, CADM2,
CADM3, CADM4, CALM1, CAMK2A, CAMK2B, CAMK2N1, CDK5R1, CHN1, CHRM1, CLIP3, CNP, COLGALT2, CORO2B, CPLX2, CSMD3, CTNND2, DAAM2, DIRAS2, DLG4, DLGAP1, DNAJC6, DNM1, DOCK3, DPP6, DTNA,
EDNRB, EMX1, EPB41L3, FAIM2, FAM131B, FAM168A, FBXL16, FGF1, FMNL2, FUT9, GABBR1, GABBR2, GABRG1, GAS7, GNAO1, GOLGA2P2Y, GPM6B, GPR37L1, GPRC5B, GPSM1, GRIA2, GRIN1, GRIN2A, HIPK2, HPCAL4,
HSBP1, IDS, ITGA6, JPH4, KCNA2, KCNJ10, KCNJ3, KCNJ9, KIAA0408, KIAA0513, KIF1A, KIF1B, KIF5A, LAMTOR5, LGI3, LRRC66, LSAMP, LYNX1, MAP1A, MAPK8IP1, MAPK8IP2, MBP, MMP17, MT3, MTURN,
MYO5A, NAPB, NBR2, NCAN, NCDN, NCS1, NDFIP1, NDRG2, NDRG4, NDUFB5, NFASC, NOX1, NRCAM, NRXN2, NSMCE3, NYAP1, OLFM1, PACSIN1, PAICSP4, PAQR6, PAQR8, PCDHGC3, PCDHGC5, PEX5L, PHACTR3,
PHF24, PHYHIP, PHYHIPL, PIANP, PJA2, PLEKHA3, PLEKHB1, PLEKHH1, PMP2, PNMA2, PNMA8B, POT1, PPP2R2C, PREPL, PSD3, QKI, RAB12, RAB6B, RAPGEF4, RASGRF1, RBFOX2, RIMS3, RO60, RP11-12A20.4, RP11-182J1.14,
RPH3A, RUNDC3A, S100B, SCAMP5, SCD5, SCN2B, SCRG1, SDC3, SEPTIN4, SFXN5, SHC3, SIRPA, SLC12A5, SLC17A7, SLC1A2, SLC1A3, SLC22A17, SLC6A1, SLC6A17, SLC8A2, SNAP25, SNAP91, SNCB, SNRPGP14, SORT1,
SOX21, SPARCL1, SPPL3, STX1B, STXBP1, SV2B, SYN1, SYN2, SYNGR1, SYP, SYT1, SYT11, TBC1D5, THRA, TMEM252, TMOD2, TOGARAM1, TPPP, TRIM9, TTYH2, TUBB4A, VAMP2, VSNL1, WDFY3, ZEB1

Gene list: Gingival fibromatosis with hypertrichosis
